Organism: Mus musculus
Source: DIANA-TarBase v9

Targets supported by HITS-CLIP (5):
- Pigs (phosphatidylinositol glycan anchor biosynthesis, class S)
- Nelfb (negative elongation factor complex member B)
- Mdh1 (malate dehydrogenase 1, NAD (soluble))
- Sik2 (salt inducible kinase 2)
- Nol11 (nucleolar protein 11)

microRNA: rco-miR399f
